hyperprolactinemia
Homo sapiens, Alliance of Genome Resources disease annotations

An acquired metabolic disease that has material basis in the presence of abnormally-high levels of prolactin in the blood.

Identifier: DOID:12700
Synonyms: HPRL; Hyperprolactinaemia; hyperprolactinemias; Inappropriate Prolactin Secretion; Inappropriate Prolactin Secretion Syndrome; pregnancy-related A-G syndrome
Parent terms: is a acquired metabolic disease; is a hyperpituitarism
Evidence codes: IAGP association of genotype and phenotype; IEA electronic annotation

Associated genes (12):
- ABCC3 (ATP binding cassette subfamily C member 3): marker via orthology, IEA based on Abcc3 (Rno)
- DRD2 (dopamine receptor D2): marker via orthology, IEA based on Drd2 (Rno)
- SRD5A1 (steroid 5 alpha-reductase 1): marker via orthology, IEA based on Srd5a1 (Rno)
- PRLR (prolactin receptor): implicated, IAGP
- PRL (prolactin): marker via orthology, IEA based on Prl (Rno)
- SLC6A3 (solute carrier family 6 member 3): marker via orthology, IEA based on Slc6a3 (Rno)
- HSD3B1 (hydroxy-delta-5-steroid dehydrogenase, 3 beta- and steroid delta-isomerase 1): marker via orthology, IEA based on Hsd3b1 (Rno)
- SRD5A2 (steroid 5 alpha-reductase 2): marker via orthology, IEA based on Srd5a2 (Rno)
- HSD3B2 (hydroxy-delta-5-steroid dehydrogenase, 3 beta- and steroid delta-isomerase 2): marker via orthology, IEA based on Hsd3b2 (Rno)
- TH (tyrosine hydroxylase): marker via orthology, IEA based on Th (Rno)
- GDNF (glial cell derived neurotrophic factor): implicated via orthology, IEA based on Gdnf (Rno)
- PGR (progesterone receptor): implicated, IAGP PMID:15807882
